Gene list: Hypokalemia
Species: Homo sapiens
Database: Enrichr library Jensen DISEASES
Set type: genes associated with a disease
Resource: http://diseases.jensenlab.org/

Genes (34):
ACE, AQP2, ATP11A, ATP6V0A4, AVP, BRD4, BSND, CACNA1S, CLCNKB, COLQ, CYP11B1, CYP11B2, CYP17A1, HSD11B2, INS, KCNE1, KCNH2, KCNJ1, KCNJ5, KCNQ1, MGAM, NR3C1, NR3C2, POMC, REN,
SCN4A, SCNN1B, SLC12A1, SLC12A3, SLC26A3, STK24, STK39, VIP, XK
